arabinose catabolic process
Escherichia coli K-12, Gene Ontology annotations

The chemical reactions and pathways resulting in the breakdown of arabinose, arabino-pentose.

Identifier: GO:0019568
Synonyms: arabinose breakdown; arabinose catabolism; arabinose degradation
Parent terms: is a pentose catabolic process; is a arabinose metabolic process
Child terms with annotated genes: D-arabinose catabolic process (3); L-arabinose catabolic process (3)
Aspect: biological process
Evidence codes: IDA direct assay; IMP mutant phenotype

Genes annotated directly (3):
- araC (DNA-binding transcriptional dual regulator AraC): acts upstream of or within, IMP PMID:13829634
- araB (ribulokinase): acts upstream of or within, IMP PMID:13829634; IDA PMID:5336963
- araA (L-arabinose isomerase): acts upstream of or within, IMP PMID:13829634

Further genes annotated to more specific terms (5):
- araD (L-ribulose-5-phosphate 4-epimerase AraD)
- fucA (L-fuculose-phosphate aldolase)
- fucI (L-fucose isomerase)
- fucK (L-fuculokinase)
- sgbE (L-ribulose-5-phosphate 4-epimerase SgbE)
